Organism: Homo sapiens
Source: ChEA3 tissue library, colon
Content: genes co-expressed with the factor in samples of this tissue

Co-expressed genes (300):
ZNF644 RIF1 MIS18BP1 PHIP CAND1 ZNF148 MLH3 ARL5A NBAS SNX13 SMARCAD1 APPL1 ZZZ3 MARCHF7 CEP192 PHF3 PPP6R3 HECTD1 WAPL TBL1XR1 TRIM33 ZMYM1 BCLAF1 ASPM PDS5A
RNF169 MED23 UBR1 KDM7A ADAM10 DEK BARD1 PCM1 UBA6 EXOC5 OPA1 ITCH LRBA SLK ZNF292 ZNF510 TPR ZNF800 ATR UBE3A BDP1 CENPE VPS41 ZNF451 RANBP2
REST ARID2 NUP205 ASCC3 MAN1A2 SNX14 RAPGEF6 RBAK TASOR PDIK1L UHMK1 CEP57 DICER1 CEP120 PTAR1 LTN1 ZFYVE16 MTREX RPE ZFP62 CUL5 DNAJB14 ZNF770 ZNF12 ERCC6L2
MED13 FAM185BP CEP350 REV1 CEP295 KNL1 SENP6 WASHC4 SMCHD1 RHOT1 SLF2 MIB1 MKLN1 AQR TMPO ZFX PLEKHA8 MGA PBRM1 VPS50 NAA35 MATR3 DNA2 MAN2A1 UFL1
VWA8 STAG1 ATRX ZBED6 ESCO1 FBXO28 ANAPC1 NAA30 ZNF484 EXOC4 NSD1 CHD1 TTC3 N4BP2 SCAF8 MSH3 NEDD1 SF3B1 ZBTB41 H2BC9 ARHGAP5 WDR36 PTPN4 RAD50 AGGF1
SUDS3 SUZ12 USP1 WRN RLIM CSNK1A1 ALMS1 PPP4R3A NBN PIKFYVE USP47 H2BC5 H1-4 H3C7 SMAD5 H3C2 ATF2 EIF4B TOPBP1 TTC21B TFAM FAN1 ADAM22 POLR2M SRPK1
CENPC U2SURP SMC5 SOCS6 FBXL4 BIRC6 STT3B H2AC17 SLF1 H2AC7 KDM5A H4C2 FAT1 CARNMT1 BTAF1 NUFIP2 CENPF TRIP11 NEMF USP45 ZNF460 ARAP2 FSBP SETX USP34
RAB3GAP2 FAM185A HEATR1 ICE1 CPSF6 TOP2B MIOS CNOT1 RBM15 RB1CC1 AHCTF1 SP4 NFXL1 KRIT1 MORC3 DCP2 H1-2 PLCG2 HNRNPR CDC40 ZNF680 MAP3K7 CYP51A1 H2AC20 KLHL23
LNPEP PPP4R2 H2AC12 PRPF40A MAP3K4 KIF20B H4C11 ZNF443 H2AC13 TRIP12 TCF20 CLOCK SLC38A1 ZNF654 FAM133B AKAP10 RSBN1 BRAF ATAD5 PHF14 RBBP8 TPP2 KIF21A RBM27 PALB2
DCLRE1A H2BC17 BLTP1 RALGAPA1 H4C3 RC3H2 SPTLC2 ZNF749 DHX15 TNPO1 CEP152 PIK3C2A USP24 NUDT21 BRCA2 ACAP2 INVS RP11-568G11.4 H3C10 RNF43 POLA1 RP11-608O8.2 ZNF24 ETAA1 PCNX1
TRIM2 POGK RP5-862P8.2 EPRS1 NCBP1 ZNF146 KIF11 SLX4IP PANK3 ATE1 DESI2 TRAPPC11 FAM169A LANCL1 AASDH RYK H2AC11 CHD6 BRWD1 CPNE3 KIF15 SLC39A9 THNSL1 H3C15 H3C14
METTL21AP1 PATJ CAPN7 CDK19 BRIP1 GTF3C3 H2BC12 CFAP97 SRBD1 SPAST COG5 ANKIB1 TOMM70 EPC2 LRPPRC CRYZP1 WDHD1 CDK13 AL109923.1 PPP1R9A FANCM TMEM33 RP11-225N10.3 KIF5B RO60

Transcription factor: SP3 (Sp3 transcription factor)
